Organism: Homo sapiens
Source: miEAA, miRWalk GO mature

microRNAs (89):
hsa-miR-192-5p, hsa-miR-26b-5p, hsa-miR-155-5p, hsa-miR-615-3p, hsa-miR-451a, hsa-miR-29b-3p, hsa-miR-877-5p, hsa-miR-15a-5p, hsa-miR-16-5p, hsa-miR-196b-5p, hsa-miR-365a-3p, hsa-miR-1236-3p, hsa-miR-330-3p, hsa-miR-520h, hsa-miR-195-5p, hsa-let-7b-5p, hsa-miR-769-3p, hsa-miR-10b-5p, hsa-miR-34c-5p, hsa-miR-630, hsa-miR-148a-3p, hsa-miR-153-3p, hsa-miR-562, hsa-miR-484, hsa-miR-200b-3p,
hsa-miR-29a-3p, hsa-miR-106a-5p, hsa-miR-93-5p, hsa-miR-324-3p, hsa-miR-128-3p, hsa-miR-96-5p, hsa-miR-200c-3p, hsa-miR-34a-5p, hsa-miR-196a-5p, hsa-miR-940, hsa-miR-29c-3p, hsa-miR-375-3p, hsa-miR-145-5p, hsa-let-7a-5p, hsa-miR-1-3p, hsa-miR-34b-3p, hsa-miR-296-5p, hsa-miR-181b-5p, hsa-miR-92a-3p, hsa-miR-148b-3p, hsa-miR-335-5p, hsa-miR-215-5p, hsa-miR-136-5p, hsa-miR-204-5p, hsa-miR-124-3p,
hsa-miR-34b-5p, hsa-miR-182-5p, hsa-miR-7-5p, hsa-miR-320b, hsa-miR-18a-3p, hsa-let-7e-5p, hsa-miR-744-5p, hsa-miR-342-5p, hsa-miR-193b-3p, hsa-miR-429, hsa-miR-9-5p, hsa-miR-3615, hsa-miR-22-3p, hsa-miR-183-5p, hsa-miR-98-5p, hsa-miR-370-3p, hsa-miR-30b-5p, hsa-miR-421, hsa-miR-378a-3p, hsa-miR-125b-5p, hsa-miR-143-3p, hsa-miR-210-3p, hsa-miR-25-3p, hsa-miR-449a, hsa-miR-324-5p,
hsa-miR-1301-3p, hsa-miR-181c-5p, hsa-miR-24-2-5p, hsa-miR-181a-5p, hsa-miR-103a-3p, hsa-miR-17-5p, hsa-miR-342-3p, hsa-miR-20a-5p, hsa-miR-181d-5p, hsa-miR-21-5p, hsa-miR-20a-3p, hsa-miR-423-5p, hsa-miR-30d-5p, hsa-miR-15b-5p

microRNA set: GO0001656 metanephros development
